Gene set: PMC9459384-Table7.XLSX-Foglio1-EV-miRNAs Down-Regulated Target N 102
Species: Homo sapiens
Database: Enrichr library Rummagene signatures
Study: PMC9459384
Set type: gene sets mined from supplementary tables of open-access papers
Resource: https://rummagene.com/

Labelled down (100):
- BBC3 (BCL2 binding component 3)
- LAMA2 (laminin subunit alpha 2)
- SEC31A (SEC31 homolog A, COPII component)
- PHC3 (polyhomeotic homolog 3)
- ANKRD29 (ankyrin repeat domain 29)
- AMOTL1 (angiomotin like 1)
- TGFBR3 (transforming growth factor beta receptor 3)
- KCTD15 (potassium channel tetramerization domain containing 15)
- RIF1 (replication timing regulatory factor 1)
- TLK1 (tousled like kinase 1)
- PPM1D (protein phosphatase, Mg2+/Mn2+ dependent 1D)
- USP15 (ubiquitin specific peptidase 15)
- CNKSR3 (CNKSR family member 3)
- SCOC (short coiled-coil protein)
- HSPD1 (heat shock protein family D (Hsp60) member 1)
- CLU (clusterin)
- CD180 (CD180 molecule)
- FBRS (fibrosin)
- QKI (QKI, KH domain containing RNA binding)
- CTDSPL (CTD small phosphatase like)
- SESTD1 (SEC14 and spectrin domain containing 1)
- SIDT2 (SID1 transmembrane family member 2)
- NAV3 (neuron navigator 3)
- AKT2 (AKT serine/threonine kinase 2)
- DNMT3A (DNA methyltransferase 3 alpha)
- SLC30A10 (solute carrier family 30 member 10)
- UBN2 (ubinuclein 2)
- TPM3 (tropomyosin 3)
- ROBO1 (roundabout guidance receptor 1)
- LPL (lipoprotein lipase)
- OTUD4 (OTU deubiquitinase 4)
- ABL2 (ABL proto-oncogene 2, non-receptor tyrosine kinase)
- ZBTB34 (zinc finger and BTB domain containing 34)
- MYB (MYB proto-oncogene, transcription factor)
- HBP1 (HMG-box transcription factor 1)
- ARHGDIA (Rho GDP dissociation inhibitor alpha)
- SHOC2 (SHOC2 leucine rich repeat scaffold protein)
- WEE1 (WEE1 G2 checkpoint kinase)
- KLF4 (KLF transcription factor 4)
- ITGA2 (integrin subunit alpha 2)
- PHACTR2 (phosphatase and actin regulator 2)
- PHLPP2 (PH domain and leucine rich repeat protein phosphatase 2)
- CLSPN (claspin)
- TET2 (tet methylcytosine dioxygenase 2)
- INSIG1 (insulin induced gene 1)
- CARM1 (coactivator associated arginine methyltransferase 1)
- MINK1 (misshapen like kinase 1)
- CUL2 (cullin 2)
- FMNL3 (formin like 3)
- ORC4 (origin recognition complex subunit 4)
- PIM1 (Pim-1 proto-oncogene, serine/threonine kinase)
- PHETA2 (PH domain containing endocytic trafficking adaptor 2)
- KMT2D (lysine methyltransferase 2D)
- ATXN7L3B (ataxin 7 like 3B)
- E2F5 (E2F transcription factor 5)
- HOXA10 (homeobox A10)
- POGK (pogo transposable element derived with KRAB domain)
- ATG9A (autophagy related 9A)
- ENTPD1 (ectonucleoside triphosphate diphosphohydrolase 1)
- SNTB2 (syntrophin beta 2)
- SLC25A22 (solute carrier family 25 member 22)
- CDC25A (cell division cycle 25A)
- MTFR1L (mitochondrial fission regulator 1 like)
- SLC2A14 (solute carrier family 2 member 14)
- PAN2 (poly(A) specific ribonuclease subunit PAN2)
- RAD23B (RAD23 nucleotide excision repair protein B)
- FEM1B (fem-1 homolog B)
- SLC2A3 (solute carrier family 2 member 3)
- CDX2 (caudal type homeobox 2)
- P3H1 (prolyl 3-hydroxylase 1)
- REL (REL proto-oncogene, NF-kB subunit)
- ASH1L (ASH1 like histone lysine methyltransferase)
- KIF5B (kinesin family member 5B)
- CDC7 (cell division cycle 7)
- CBX6 (chromobox 6)
- DIAPH1 (diaphanous related formin 1)
- TESPA1 (thymocyte expressed, positive selection associated 1)
- CPEB3 (cytoplasmic polyadenylation element binding protein 3)
- WNK3 (WNK lysine deficient protein kinase 3)
- PPIG (peptidylprolyl isomerase G)
- SLC22A7 (solute carrier family 22 member 7)
- SOX5 (SRY-box transcription factor 5)
- NASP (nuclear autoantigenic sperm protein)
- ANLN (anillin, actin binding protein)
- TET3 (tet methylcytosine dioxygenase 3)
- CCNT1 (cyclin T1)
- CACNA1C (calcium voltage-gated channel subunit alpha1 C)
- NCKAP1 (NCK associated protein 1)
- CLDN1 (claudin 1)
- CPSF7 (cleavage and polyadenylation specific factor 7)
- CRYBG1 (crystallin beta-gamma domain containing 1)
- ITGB1 (integrin subunit beta 1)
- SYNCRIP (synaptotagmin binding cytoplasmic RNA interacting protein)
- NETO2 (neuropilin and tolloid like 2)
- GARIN1A (golgi associated RAB2 interactor 1A)
- CDC42 (cell division cycle 42)
- FBXL20 (F-box and leucine rich repeat protein 20)
- PLAG1 (PLAG1 zinc finger)
- TNFAIP3 (TNF alpha induced protein 3)
- ITGA6 (integrin subunit alpha 6)
